Organism: Homo sapiens
Source: ChEA3, ARCHS4 co-expression library
Content: the 300 genes whose expression follows the factor's most closely across public RNA-seq samples

Co-expressed genes (300):
LARP7P3, OR2Z1, RSPH6A, OPN4, REXO1L6P, PPIAP25, ALG1L1P, CAPN10, AFG3L2P1, OR6C74, OR1B1, OR9I1, PPP1R10P1, GLB1L2, ICAM5, PIGQP1, RAD51AP1P1, NPBWR1, PPIAP7, OR2T7, DMWD, SH3PXD2B, ZNF788P, FEM1AP3, KRT8P50,
CLDN25, CD209, LIPA, MRC1, GAPDHS, PSMD10P3, QTRT1, OVOL2, H2AC11, SFTPA3P, USP17L23, TATDN2P1, MROH2B, MAGEB6B, PNPT1, C1QTNF7, ALOXE3, DNASE1, KRT8P46, PPP3R2, TBC1D21, IGSF6, IGKV3OR2-5, TBCK, CD1A,
WFDC1, ZBTB46, GM2A, SCIMP, TM4SF19, C1GALT1P1, PLA2G7, ALOX15, ZNF713, CCL13, KCND3, SLAMF8, DCSTAMP, CD1C, ITGAM, CD1B, PRSS50, CACNA1I, CD68, KLHL6, HLA-DPA1, HLA-DPB1, CTSB, TMEM266, SGK3,
INGX, SLC37A2, WDFY4, GOLGA6C, TINCR, ZNF671, P2RX4, EMILIN2, PTPRB, CD84, HPS5, RASGRP3, OR1Q1, GOLGA6L4, SUCNR1, TTC23, CLEC10A, VN1R93P, EFCAB12, FPR3, SLC15A3, CA5A, SLC9A3P2, MMP12, PRMT8,
FGD2, COX6CP11, U2AF2, TCF23, FBXO48, FAM221A, MOGAT3, ZNF774, PLA2G4C, ZBTB8B, HLA-DRA, MYO1H, HCAR1, AQP7P5, TRIM73, PKD1L2, MYO15A, ATP6V0D2, ZNF674, PLEKHM3, C5AR2, TMPPE, RILPL1, INSR, ARHGAP31,
CCR1, GANAB, FAM90A23, ARHGAP25, BTBD19, CCL22, ZNF556, OR10G6, ISCA1P4, ABCA9, FGFR1OP2P1, ADA2, OR7D2, CCR5, TMEM106A, TFEC, KIR3DX1, CHIT1, NPFFR1, CNKSR3, IDO2, RILPL2, HLA-DRB1, SSRP1, ACP5,
GTF2IP7, NUGGC, KCNJ5, CSF2RA, MCF2L2, ATP1A4, PLEK, PUS3, SLC43A2, DISP2, HLA-DQB1, TMEM105, LMNB2, NOS1, IGKV2D-38, HDGF, CD180, PCBD2, NDUFAF5, ZNF793, TLCD2, CD86, PLIN5, SLC36A2, ADGRD2,
EEF2, PTPRE, CPVL, NOTCH4, DAPK2, NOS2P3, MRPS17P1, LRRC59, MORN3, CATSPERG, HAVCR2, SEPTIN7P2, LAIR1, TSLIG3C, UBTF, TSPY16P, RENBP, PRPF19, ACOT11, NMTRS-TGA3-1, IGHD1-1, IGHD1-14, IGHD1-20, IGHD1-26, IGHD1-7,
IGHD1OR15-1A, IGHD1OR15-1B, IGHD2-21, IGHD4-11, IGHD4-17, IGHD4-23, IGHD4-4, IGHD4OR15-4A, IGHD4OR15-4B, IGHD5-12, IGHD5-18, IGHD5-24, IGHD5-5, IGHD5OR15-5A, IGHD5OR15-5B, IGHD6-13, IGHD6-19, IGHD6-25, IGHD6-6, IGHD7-27, IGHVIII-22-2, TRBD1, TRDD1, TRDD2, TRDD3,
TRIM60P10Y, ELOCP4, MTND3P3, MAS1, AP4S1, WTIP, IGHD3OR15-3A, IGHD3OR15-3B, IPO7, TSPY21P, ELOCP13, KCNC1, TNFRSF11A, KRTAP5-14P, PRR19, NMNAT1, SALL4P5, MSR1, PCGF1, PABIR3, ZNF382, CLN3, FCAR, YWHAEP2, AJAP1,
CEACAM19, RBM22P2, AHCY, IL1RN, MAN2B1, KPNB1, KYNU, F2RL3, OCSTAMP, GTF3C1, LILRB4, TMEM236, MTND4P30, PDE11A, IGHD2OR15-2A, IGHD2OR15-2B, PCDHB1, GTF2IRD2, TOMM20, PLEKHD1, ZNF665, MTND3P20, HLA-DQA1, SAE1, ANKS4B,
PRRC2A, METTL22, ELOCP9, HNRNPAB, ZNF716, RAD23B, SLC24A4, MYLK3, CDY8P, ABHD1, CFAP74, IZUMO2, IPO5, HLA-DRB3, EIF4B, ZNF506, RHBG, SLC14A2, OLA1P3, USP5, INCENP, TERB1, SLC27A2, AP2B1, ZNF383

Transcription factor: ZNF366 (zinc finger protein 366)
